GO term: uracil binding
Species: Bos taurus
Database: Gene Ontology annotations
Description: Binding to uracil.
Identifier: GO:0002058
Parent terms: is a pyrimidine nucleobase binding
Aspect: molecular function
Evidence codes: IBA biological aspect of ancestor

Genes annotated directly (1):
- DPYD (dihydropyrimidine dehydrogenase): enables, IBA
